Transcription factor: PAX1 (paired box 1)
Species: Homo sapiens
Database: ChEA3 tissue library, urinary
Content: genes co-expressed with the factor in samples of this tissue

Co-expressed genes (300):
HOXB13, SRRM4, RPH3A, ATP2B3, CACNA1B, FAM120C, PIPSL, KASH5, SSX2B, CHRNA2, RP11-814E24.1, CACNG2, BORCS8, SSX3, TUBB8, CACNG3, TREML2, PPEF1, RP11-12A20.7, TARM1, SUPT20HL2, MC2R, CYLC2, LST1, GOLM2P1,
C10orf53, CTB-95D12.1, IRAK1BP1, DMRTC2, KCNJ5, PLA2G7, RP1-130L23.1, DHX9P1, RP11-492I2.1, IPO7P2, SMIM21, CD180, RPL23AP66, SLC18A1, HPCA, AL138479.3, SLITRK3, RP11-641A6.5, ARL2BPP2, RP11-37J13.1, KLHL32, DRC5, GPX6, ANKLE1, MEIOSIN,
RP11-157L3.11, PAX4, RP4-791C19.1, RP11-722G7.1, KRT26, FOXL2NB, HSP90AB7P, CD300E, ZNF233, CLRN1, RP4-764D2.1, BIRC8, IL5RA, HSP90B2P, HNRNPH1P3, GRID1, RP11-411B10.5, ABCF2P1, RP11-78H18.2, XPOTP1, HSP90AB6P, RP5-1158E12.2, EIF4A1P6, FAM180B, CYCSP29,
RP11-759L5.2, RP11-124D2.7, RP11-334L9.1, CTD-2200P10.1, RANP3, RP5-934G17.6, POTEJ, BRWD1P2, GOLGA2P11, HNRNPA3P1, ASAH2, HNRNPA3P2, UBE2NL, NDUFB5P1, ANP32BP3, GOLGA6L7, RP11-1109M24.13, TAC4, DYNLL1P3, SEPTIN7P8, OR7E162P, PSAPL1, CTA-714B7.4, NTRK1, PTMAP2,
AC002056.3, HNRNPA1P18, DMRT1, THAP12P9, PRDM9, SNRPCP8, CTD-2179L22.1, PPIAL4G, RP11-161H23.10, ACTG1P9, AL596220.1, RIOK3P1, UBBP1, KCNT1, WASF4P, CFL1P4, TNR, RP11-482L11.1, RBMXP4, HNRNPA1P43, PTMAP8, GS1-388B5.1, CROCCP1, RP11-386M24.4, CCN5,
NPM1P6, VEZF1P1, THAP12P1, RBM8B, HNRNPH1P2, RP11-434I12.5, SSX2, AC005077.7, ENTR1P2, HSPA8P16, ST13P18, AC005795.1, CSNK1A1L, KCNK10, GFRAL, FAM216B, RP4-775C13.1, NF1P3, RP3-393P12.1, HSPA1L, HSP90AA6P, RP11-92C4.4, PA2G4P2, CCT5P1, RP11-585F1.8,
ACTG1P17, CTNNA1P1, RP11-746M1.8, HNRNPA3P15, TUBB8P6, GABRA1, DNAJB1P1, FCF1P4, CACNA1F, RP11-214N15.5, RP13-75G22.1, ADGRF2P, RP11-329A14.2, EEF1A1P7, PTBP1P, RP3-432I18.1, RP6-218J18.2, AC079305.5, OLA1P1, HLA-F, HNRNPA3P16, PTGES3P1, CTC-512J14.7, EIF5P1, NUCKS1P1,
COX11P1, BRAFP1, EEF1A1P12, RP11-350E12.5, PPATP1, RP11-1217F2.1, CBX3P5, RPS4XP20, EIF4A1P10, AC013470.6, AKAP17BP, AC079753.5, NR2E1, MYL6P2, RP11-23F23.3, RP11-676M6.1, RP1-144F13.4, POTEKP, RPLP1P11, ALDOAP2, RPS17P2, UBBP4, PROS2P, PGAM1P2, CTC-756D1.1,
COP1P1, ELL2P1, RPS4XP3, BMPR1AP1, RP11-552E4.3, RP11-305L7.5, ATP6V1E1P1, RP11-313E4.1, RP11-396C23.3, AC073065.3, EEF1GP3, SERBP1P6, HMGB1P12, R3HDM2P2, HMGA1P6, KRT89P, EEF1B2P2, AC012066.1, RP11-549B18.3, RP11-32B5.1, UBBP3, RP11-166J22.1, SDC4P, AC114755.4, YWHAQP7,
RP11-572M11.2, AC010492.2, RPS8P3, CTD-2102P23.1, HSP90AB3P, DPH3P1, AC108039.1, RHOT1P3, CTC-308K20.4, TECRP2, RP11-286H14.4, THAP12P3, AC083862.6, CTA-242H14.1, FLT1P1, PLEKHA3P1, RP11-438L7.3, CHCHD3P3, SUB1P1, RHBDF1P1, MSNP1, GAPDHP41, RP11-430C1.2, RP1-136J15.5, AC009413.2,
AC111200.7, TARDBPP1, RP11-157J24.1, RP11-440K22.1, B3GNT2P1, IMMTP1, RP11-58A17.2, H3-5, RP11-524L6.2, RP11-385M4.2, CTD-2269E23.2, WBP11P1, KRT8P10, EEF1A1P17, AC017079.3, VWA8P1, EIF3LP3, RP11-30M20.1, OR7A17, VTI1BP1, SNX6P1, PABPC1P10, SUMO1P1, COPS5P1, HNRNPA1P46,
NPM1P43, RP11-126D17.1, RP11-51O6.1, FKBP1C, BRD7P2, RP11-567G24.1, PTMAP1, RP11-388B24.4, EEF1DP5, PPP2R2DP1, NACA3P, RP11-76H14.5, GRIA1, AC099535.4, RP11-471J7.1, RPL34P33, ARL6IP1P1, RP1-146I3.1, BTF3L4P3, RP11-446E9.1, CTD-2122P11.1, CTB-52I2.4, TUBB4BP7, RP11-341D18.6, DAZAP2P1
